microRNA set: RP11-787D11.1
Species: Homo sapiens
Database: miEAA, NPInter mature

microRNAs (2):
- hsa-miR-33a-3p
- hsa-miR-760
